GO term: L-leucine import across plasma membrane
Species: Macaca mulatta
Database: Gene Ontology annotations
Description: The directed movement of L-leucine from outside of a cell, across the plasma membrane and into the cytosol.
Identifier: GO:1903801
Synonyms: L-leucine import into cell; leucine uptake
Parent terms: is a L-leucine transport; is a amino acid import across plasma membrane; is a L-alpha-amino acid transmembrane transport
Aspect: biological process
Evidence codes: IBA biological aspect of ancestor; IEA electronic annotation

Genes annotated directly (4):
- SLC7A8 (solute carrier family 7 member 8): involved in, IEA
- SLC3A2 (solute carrier family 3 member 2): involved in, IBA; IEA
- SLC7A5 (solute carrier family 7 member 5): involved in, IEA
- SLC7A4 (solute carrier family 7 member 4): involved in, IEA
